# OCIAML5 HAEMATOPOIETIC AND LYMPHOID TISSUE

Organism: Homo sapiens
Source: Enrichr library Cancer Cell Line Encyclopedia
Set type: genes highly expressed in a cancer cell line relative to other lines
Resource: https://portals.broadinstitute.org/ccle/home

Genes (295):
ABCB10, ACRBP, ADA2, ADAM32, ADAMDEC1, ADGRE2, ADGRG3, ADGRG5, AGO4, ALS2, ANKRD26P3, ANKRD55, ANP32A-IT1, ANXA2R, APOBR, ARL11, ASGR2, ATG16L2, ATP10A, ATP8B4, AZU1, BIN2, BIRC7, BPI, C3AR1,
CACNA2D3, CASS4, CCDC22, CCL23, CCNA1, CCR2, CD101, CD180, CD244, CD300A, CD300C, CD300LF, CD33, CD48, CD84, CD93, CEBPE, CFAP119, CHCT1, CIB3, CLC, CLEC10A, CLEC12A, CLEC12B, CLEC5A,
CMAHP, COL23A1, COL8A2, COLQ, COQ8A, CPAP, CR1, CSF1R, CSF3R, CSRP3, CTSG, CXCR2, CYSLTR1, DCANP1, DDIT4L, DENND1B, DENND3, DEPDC5, DHRS9, DLGAP3, DOK1, DOK3, DPEP1, DYSF, FAAH,
FAM163A, FBXW9, FCER2, FES, FLT3, FMO1, FOXP2, FRAT1, FRY, FRY-AS1, GAB3, GABRA4, GANC, GAPT, GBGT1, GFI1, GMIP, GPIHBP1, GRK2, HAL, HAPLN4, HCK, HCST, HGF, HHLA2,
HK3, HLX, HPGDS, HRH4, IGSF1, IGSF6, IL10RA, IL12RB1, IL17RA, IL18RAP, IL1RN, IL3RA, IL6R, INKA1, IPCEF1, IRAG1, IRAK3, IRF8, ITGAL, ITGAM, ITGAX, ITGB2, KBTBD11, KCNA3, KCNAB1,
KCNJ1, KCNJ5-AS1, KCNN1, KCNN2, KIAA0930, KIF17, KIF26B, LAIR1, LAMP5, LAT2, LGALS12, LILRA2, LILRB4, LIN7A, LINC00921, LMO1, LOC100144604, LOC100505500, LOC100505746, LOC100506757, LOC100506882, LOC100507278, LOC100507309, LOC100507642, LOC201477,
LOC284648, LOC286359, LOC729296, LOXHD1, LPAR4, LPL, LPO, LRCH4, LRG1, LRRC4, LST1, LY86, LYL1, LYST, LYZ, M1AP, MAN2B1, MAPKAPK2, MARCO, MATK, MEF2D, MEGF10, MGAM, MICAL1, MIR646HG,
MLC1, MNDA, MPEG1, MS4A3, MS4A4A, MS4A6A, MS4A7, MUM1, MYBPH, MYO1F, MYO1G, N4BP2L1, NAA80, NCF2, NEURL2, NFE2, NLRP12, NLRP3, NTNG2, OLAH, OLIG1, OSCAR, OTULINL, P2RX1, PARVG,
PDE7B, PECAM1, PGLS, PGPEP1, PHF7, PIK3R5, PIKFYVE, PIP5K1B, PIWIL4, PLB1, PLD4, PLEK, PLPPR3, PLXNA4, PNPLA1, POTEKP, PPBP, PPP1R27, PRAM1, PRDM10, PRDM8, PRG2, PRKY, PROK2, PSTPIP1,
PTAFR, PTGER2, PTK2B, RAB37, RAD9B, RASGRP2, RASSF4, RGL4, RGS18, RHEX, RHOG, RIN3, RNASE2, RNASE2CP, RNASE3, ROPN1L, RXFP1, S1PR4, SERPINB8, SERPINI2, SETDB2, SIGLEC5, SIRPB2, SLA, SLC17A7,
SLC22A15, SLC22A16, SLC26A9, SLC28A3, SLC35F1, SLC6A13, SLITRK4, SNAI3, SNRK, SPI1, SPNS3, STAR, STARD8, SYCP2L, TASL, TBC1D1, TBC1D14, TEC, TFEC, TIFAB, TIPE2, TLR4, TMEM105, TMEM221, TMEM232,
TNFSF13B, TOP1MT, TPSAB1, TRAPPC5, TRDC, TRPC2, TTBK1, TTTY10, TYROBP, WDFY2, WDR49, WNT10B, XK, ZBTB16, ZDHHC3, ZEB2, ZFP57, ZNF22-AS1, ZNF438, ZNF536
